Organism: Homo sapiens
Source: miEAA, GO Annotations indirect mature

microRNAs (1):
hsa-miR-16-5p

microRNA set: secondary lysosome (GO:0005767)
